# pneumonia

Organism: Rattus norvegicus
Source: Alliance of Genome Resources disease annotations
Evidence codes: IDA direct assay; IEA electronic annotation; IEP expression pattern; IMP mutant phenotype

A lung disease that involves lung parenchyma or alveolar inflammation and abnormal alveolar filling with fluid (consolidation and exudation). It results from a variety of causes including infection with bacteria, viruses, fungi or parasites, and chemical or physical injury to the lungs. It is accompanied by fever, chills, cough, and difficulty in breathing.

Associated genes (79):
- Alb (albumin): marker via orthology, IEA based on ALB (Hsa)
- Muc1 (mucin 1, cell surface associated): marker via orthology, IEA based on MUC1 (Hsa)
- LOC120102174 (macrophage migration inhibitory factor-like): implicated via orthology, IEA based on MIF (Hsa)
- Ccr7 (C-C motif chemokine receptor 7): marker via orthology, IEA based on CCR7 (Hsa)
- Tmem18 (transmembrane protein 18): implicated via orthology, IEA based on TMEM18 (Hsa)
- Sod3 (superoxide dismutase 3): implicated via orthology, IEA based on SOD3 (Hsa)
- Tgfb1 (transforming growth factor, beta 1): marker via orthology, IEA based on TGFB1 (Hsa)
- Adrb2 (adrenoceptor beta 2): implicated, IDA PMID:19925785
- Cyp1a1 (cytochrome P450, family 1, subfamily a, polypeptide 1): implicated via orthology, IEA based on CYP1A1 (Hsa)
- Il1rn (interleukin 1 receptor antagonist): implicated via orthology, IEA based on IL1RN (Hsa) | marker, IEP PMID:1385928
- Hmox1 (heme oxygenase 1): implicated via orthology, IEA based on HMOX1 (Hsa)
- Slc11a2 (solute carrier family 11 member 2): implicated, IMP PMID:21278260
- C5 (complement C5): implicated via orthology, IEA based on C5 (Hsa)
- Hbb-bt (hemoglobin, beta adult t chain): implicated via orthology, IEA based on HBB (Hsa)
- C3 (complement C3): implicated, IDA PMID:10886251
- Calca (calcitonin-related polypeptide alpha): marker via orthology, IEA based on CALCA (Hsa)
- Fto (FTO, alpha-ketoglutarate dependent dioxygenase): implicated via orthology, IEA based on FTO (Hsa)
- Il13 (interleukin 13): marker via orthology, IEA based on IL13 (Hsa)
- Hbb-b1 (hemoglobin, beta adult major chain): implicated via orthology, IEA based on HBB (Hsa)
- Tnfrsf1b (TNF receptor superfamily member 1B): implicated via orthology, IEA based on TNFRSF1B (Hsa)
- Irf5 (interferon regulatory factor 5): marker via orthology, IEA based on IRF5 (Hsa)
- Il1a (interleukin 1 alpha): marker, IEP PMID:8806881
- Cd163 (CD163 molecule): marker via orthology, IEA based on CD163 (Hsa)
- Edn1 (endothelin 1): marker via orthology, IEA based on EDN1 (Hsa)
- Muc2 (mucin 2, oligomeric mucus/gel-forming): implicated, IDA PMID:23590300
- Nfkbia (NFKB inhibitor alpha): implicated via orthology, IEA based on NFKBIA (Hsa)
- Sftpa1 (surfactant protein A1): marker via orthology, IEA based on SFTPA1 (Hsa)
- Il10 (interleukin 10): marker via orthology, IEA based on IL10 (Hsa)
- Mifl2 (macrophage migration inhibitory factor like 2): implicated via orthology, IEA based on MIF (Hsa)
- Il13ra2 (interleukin 13 receptor subunit alpha 2): marker via orthology, IEA based on IL13RA2 (Hsa)
- Mif-ps1 (macrophage migration inhibitory factor, pseudogene 1): implicated via orthology, IEA based on MIF (Hsa)
- Cd14 (CD14 molecule): marker via orthology, IEA based on CD14 (Hsa)
- Vdr (vitamin D receptor): implicated via orthology, IEA based on VDR (Hsa)
- Lbp (lipopolysaccharide binding protein): marker via orthology, IEA based on LBP (Hsa)
- Itgb2 (integrin subunit beta 2): implicated, IMP PMID:10030843
- Nos3 (nitric oxide synthase 3): marker, IEP PMID:24790141
- Itga4 (integrin subunit alpha 4): implicated, IMP PMID:8703473
- Mifl3 (macrophage migration inhibitory factor like 3): implicated via orthology, IEA based on MIF (Hsa)
- Hbbl1 (hemoglobin subunit beta like 1): implicated via orthology, IEA based on HBB (Hsa)
- Sftpd (surfactant protein D): marker via orthology, IEA based on SFTPD (Hsa)
- Defb1 (defensin beta 1): marker via orthology, IEA based on DEFB1 (Hsa)
- Ace (angiotensin I converting enzyme): implicated via orthology, IEA based on ACE (Hsa)
- Abo (ABO, alpha 1-3-N-acetylgalactosaminyltransferase and alpha 1-3-galactosyltransferase): implicated via orthology, IEA based on ABO (Hsa)
- Ccl12 (C-C motif chemokine ligand 12): marker via orthology, IEA based on CCL7 (Hsa)
- Mif (macrophage migration inhibitory factor): implicated via orthology, IEA based on MIF (Hsa)
- Ccl11 (C-C motif chemokine ligand 11): marker, IEP PMID:11290805 | implicated, IMP PMID:10595930
- Cd68 (Cd68 molecule): marker, IEP PMID:24790141
- Il6 (interleukin 6): marker via orthology, IEA based on IL6 (Hsa)
- Ikbkb (inhibitor of nuclear factor kappa B kinase subunit beta): implicated, IMP PMID:20080200
- Ccl22 (C-C motif chemokine ligand 22): marker, IEP PMID:15993846
- Il1b (interleukin 1 beta): marker, IEP PMID:20476872 | marker via orthology, IEA based on IL1B (Hsa)
- Abo3 (histo-blood group ABO system transferase 3): implicated via orthology, IEA based on ABO (Hsa)
- Cxcl2 (C-X-C motif chemokine ligand 2): marker, IEP PMID:20728373; IEP PMID:24790141
- Abo2 (histo-blood group ABO system transferase 2): implicated via orthology, IEA based on ABO (Hsa)
- F3 (coagulation factor III, tissue factor): marker via orthology, IEA based on F3 (Hsa)
- Mpo (myeloperoxidase): marker, IEP PMID:24790141
- Fcgr1a (Fc gamma receptor 1A): marker via orthology, IEA based on FCGR1A (Hsa)
- Mbl2 (mannose binding lectin 2): marker via orthology, IEA based on MBL2 (Hsa)
- Icam1 (intercellular adhesion molecule 1): marker, IEP PMID:22882462
- Tnc (tenascin C): marker via orthology, IEA based on TNC (Hsa)
- Ccl2 (C-C motif chemokine ligand 2): marker, IEP PMID:24790141
- Ccl7 (C-C motif chemokine ligand 7): marker via orthology, IEA based on CCL7 (Hsa)
- Cxcl1 (C-X-C motif chemokine ligand 1): marker, IEP PMID:20728373; IEP PMID:24790141
- Nos2 (nitric oxide synthase 2): marker, IEP PMID:24790141
- Ccl17 (C-C motif chemokine ligand 17): marker, IEP PMID:15993846
- Gc (vitamin D binding protein): marker via orthology, IEA based on GC (Hsa)
- Cxcl6 (C-X-C motif chemokine ligand 6): marker via orthology, IEA based on CXCL5 (Hsa)
- Fcgr3a (Fc gamma receptor 3A): implicated via orthology, IEA based on FCGR3A (Hsa)
- Grp (gastrin releasing peptide): marker via orthology, IEA based on GRP (Hsa)
- Crp (C-reactive protein): marker via orthology, IEA based on CRP (Hsa)
- Il18 (interleukin 18): marker via orthology, IEA based on IL18 (Hsa) | marker, IEP PMID:11739527
- Mir20a (microRNA 20a): marker via orthology, IEA based on MIR20A (Hsa)
- Serpine1 (serpin family E member 1): marker via orthology, IEA based on SERPINE1 (Hsa) | implicated via orthology, IEA based on SERPINE1 (Hsa)
- Cxcl3 (C-X-C motif chemokine ligand 3): marker, IEP PMID:24790141
- Mifl4 (macrophage migration inhibitory factor like 4): implicated via orthology, IEA based on MIF (Hsa)
- Reg3b (regenerating family member 3 beta): implicated, IDA PMID:12579542
- Cxcl9 (C-X-C motif chemokine ligand 9): marker via orthology, IEA based on CXCL9 (Hsa)
- Sftpb (surfactant protein B): implicated via orthology, IEA based on SFTPB (Hsa)
- Cyp2e1 (cytochrome P450, family 2, subfamily e, polypeptide 1): implicated via orthology, IEA based on CYP2E1 (Hsa)

Further genes annotated to more specific terms (40):
Ada, Azin1, Cat, Ccl4, Ccl5, Chi3l1, Csf2, Csf3, Ctss, Cx3cl1, Cxcr2, Cyp2j4, Defb3, Defb4, Defb5, F2, Fn1, Galc, Grk2, Hp, Il17f, Il1rl1, Itgb3, Keap1, Mmp9,
Mtor, Pdpn, Pecam1, RT1-Bb, Scgb1a1, Selp, Sftpc, Tlr2, Tlr5, Tlr6, Tlr9, Tnf, Tnfrsf1a, Trem1, Vcam1

Identifier: DOID:552
Synonyms: acute pneumonia; Experimental Lung Inflammation; experimental lung inflammations; Lobar Pneumonia; Lobar Pneumonias; Lung Inflammation
Parent terms: is a lung disease; is a Inflammation; is a Respiratory Tract Infections
Child terms with annotated genes: viral pneumonia (5); pneumocystosis (8); bronchopneumonia (2); idiopathic interstitial pneumonia (10); toxic pneumonitis (12); bacterial pneumonia (41)
